Gene list: NCI-H2004 RT
Species: Homo sapiens
Database: Enrichr library DepMap CRISPR GeneDependency CellLines 2023
Set type: genes whose CRISPR knockout reduces the fitness of a cancer cell line
Resource: https://depmap.org/

Genes (748):
SRRD DSCC1 STAG2 NFAT5 MPHOSPH8 DRAP1 CFAP90 REST NIPBL LARP6 PFKFB4 KPNA2 COG4 TCEA1 VTI1B JAML ZFAND5 FBXL8 BECN1 ANKRD17 MAP1LC3B VMA21 KRAS CHCHD3 BAP1
HS3ST3B1 CDK2AP1 FERMT2 MRPL14 NDUFA10 NAA38 IL9R TMCO6 TXN2 MT2A YBEY NISCH OGA WARS2 BARD1 USE1 MICALL1 ZNF511 UBE4B WDR83OS SPATA31G1 TEDC2 LENG8 FANCF DYNLT1
CCNF SYT2 APEX2 MRPL16 CARS2 RBPJ SLC7A11 LIPT1 PAGR1 BRI3 RPUSD3 TRAPPC13 MRPL20 THAP5 ARPP19 GOLGA6B ALDOC ATP5PO BLOC1S3 DDA1 PSMG1 THEM5 NAMPT C1QTNF4 MSRB1
SRD5A3 CCDC137 MATR3 FAAP100 BRD2 FANCG COX19 ZBTB9 UQCRQ KCNJ9 EPOP SCARF1 TWF2 KDM8 SSBP4 EEFSEC TTC22 TRUB2 TMEM54 NOA1 REX1BD GADD45GIP1 NUTM2A SDHA TAF11
TCERG1 SLC71A2 TP53I3 RBSN ADAT3 VPS45 TIMMDC1 NSUN4 C1QBP NUDT16L1 NFU1 RTN4IP1 STK3 LDB1 MACROH2A1 MRPS18C CHRNG TOX4 RC3H1 APEH DICER1 PRR15 PPM1D RHBDF1 CENPP
MDM4 UBFD1 NCDN AURKAIP1 HIGD2A MAPK1 AP1G2 CNTNAP3B PPA2 SRM H2AC8 AARS2 PPARGC1B EXT1 LCE2D BRCA2 PEF1 SEPHS2 PDGFRB PMVK LAMTOR4 POLQ ZFP36L1 MRPL3 MRPL50
SCO2 ZNF292 RILP MROH6 NDUFS1 ADAT2 ZC3H13 CBX4 SCO1 PLEKHM1 LRRC73 SSBP3 SLC35B2 CDC25B UNC50 PAK2 ATIC TEFM LTB4R NR2C2 RNF168 PTOV1 NDUFB11 SLX4 PDSS2
REXO2 SYNCRIP H1-2 ERAL1 CDS1 NUDT8 POT1 TASP1 MTFMT XRCC4 IPPK PRORP DROSHA OLFML3 ZNF706 ZNF143 RCC1L SLC6A8 TEDC1 NXT1 FANCE MMP17 IER5L FOXO3 ITGB1
KAT7 PET117 MRPS26 HCN2 MRPS7 EED JTB MRPS18B NDUFB4 GPR137 TKT KEAP1 SUCO RAF1 GANAB NDUFA13 KIAA1143 BRCA1 KIAA2013 IRF2BP1 NGRN NDUFA6 SAMD4A KIFBP MRPS2
EP300 KCTD2 MRPS9 MRPL46 STAC3 GPX8 TUBE1 ZEB1 PHIP MRPL12 PDCL3 RNASEH2C INHBE HECTD1 IFRD2 FANCM PGM3 TAF3 C17orf58 BBLN CMC1 TAF4 ANKRD54 HARS2 PTAR1
CEP97 DIP2B QRICH1 RAD51B TM2D2 PTBP1 NDUFAF4 INPP5A ARMC6 MRPL13 MZF1 FAF1 SLC25A5 FARS2 MRPS6 UBE2O MIPEP DNLZ RABL2A TMEM242 TKFC HNRNPA2B1 EPSTI1 FAR2 COQ2
SMARCA4 TPGS1 NAA30 BIRC2 PDIA4 MTRF1L TM2D3 PCNX3 RPIA REV3L VPS37C TWF1 NFRKB GJC1 WASHC2C BOLA3 NUP188 RGP1 NABP2 PPP2R2A MT1HL1 SLC7A1 GSTM5 RBM10 TPCN2
ATP5PF NDUFA8 MRPL44 MRPL17 BRK1 PRUNE1 NT5C PYM1 AKIRIN1 SSBP1 HSD11B1L PXN RRP36 TAF13 DAZAP1 CITED4 PSME2 RCOR1 COA3 ZNF384 ZNF593 DPY30 NDUFS2 SIGLEC11 SLC3A2
RPP25L NME2 PI4KB SUCNR1 BRAT1 FDX1 CCDC9 SLC7A5 SETX MRPL19 FANCA CCNE1 PDS5A PRCC WDR26 ZNF276 SDHAF2 C3orf38 NDUFAF7 EIF4H UCHL5 NDUFAF5 NDUFA1 UQCRB YPEL4
VPS54 ABHD11 ACSL3 PIGH PDGFRA MIB1 LMTK1 LIN7C METTL17 SLC39A10 MRPS28 PARP1 ZMYM3 TRAF2 MPV17L2 HMCES HEATR3 FGFR1 KRT33A NFIB AP1M1 CISD3 GNG5 MEAF6 ATP5ME
CHTF18 DERL2 VPS29 SPTSSA BLTP2 TEN1 FRAT2 MCMBP PRDM10 SMIM7 ITGAV PIK3CA PLA1A KDSR C6orf136 SMARCD1 KCNA10 GATA3 MYG1 EPS8L1 DCPS HNRNPR SLC38A2 STN1 WDR76
CDC25A ASCL4 ARID2 HUS1 NAF1 KLHL11 ZFR SLC31A1 COASY GCN1 OR4K1 TSEN34 DOLK ANGPTL6 PER2 C1orf122 MSL1 LLPH ZBTB7A CENPX NASP PDE12 RIF1 GET4 NDUFA3
VPS36 TOR2A TRIM28 GCH1 CIP2A LIAS MRPL15 IGLON5 DCAF5 TSLIG2 ZC3H7A PSTK PDCD6IP KNTC1 DOCK7 EPC2 COXFA4 IDH3A TRIR UPF3A TRMT10C MED24 FKBP1A EIF5AL1 YIPF2
UBE2S ARHGEF7 PTMS EEF1AKMT3 MRPL24 BCL9L DMRTB1 CYC1 UBAP2L JMJD6 DAXX SMIM1 SEPHS1 FAM50A SEPSECS GRM2 GLRX3 WBP4 NSUN5 NUDT17 GATC FH UAP1 GOT1 OVCA2
STUB1 SLC4A7 NGLY1 GFM2 PRDX1 TSPYL5 TMEM185B SUZ12 SELENOH MRPL48 EHMT2 TAF1D MED15 ZFC3H1 PLIN4 TLCD1 NDUFB8 NDUFAF3 PABIR1 WDR44 TRIM61 MARCHF4 MICOS13 H2AC7 KRTAP9-6
HSD17B10 TAF6L RARS2 ERCC6L MDC1 POFUT4 COA7 RMND1 ENPP7 CHCHD5 CRAMP1 NDUFB2 NDUFC1 CDS2 SLC25A38 THAP12 RNF103 TSPAN4 LSM12 MXRA7 MTRFR POLR1G PAXIP1 FANCL PHC1
CYP2A13 NPB POLG TADA3 ALX3 MRPS31 NDUFA2 PDSS1 BID COX15 FBLIM1 MTG1 MRM3 EIF3L PGLS H1-4 SRRM2 COX18 COMMD5 BTAF1 GPR75 OLA1 OR2T2 EGR4 ARMC5
TRAF3 UCN KAT2A PTCD1 SPINT1 SLC25A19 IPO4 NCOA4 RFK HAPLN2 AK2 FBXL6 NDUFB5 GART HCFC1R1 RREB1 IPO5 POM121 SMURF1 VPS52 UBE3D KRTAP10-9 BRAP POU2F1 PDCD5
NDUFV1 MED10 KHDRBS1 MICOS10 IL17D XXYLT1 POLG2 BRIP1 PLEKHN1 COIL MS4A5 TMSB10 DUSP1 SHOC2 ENDOG BAG2 STARD7 COX6B1 GGN ADSS2 GRSF1 ATP5MG WDR73 MRPL1 COX11
PLEKHG2 NDUFA5 RRAGA SCRT1 RMI2 WASHC5 CAMSAP2 PTTG1 TADA2A MDM2 ZNHIT1 HROB HIPK1 TSC22D2 TYRO3 FANCI CYB561 RANBP1 GID4 DENND2D ATP5MC1 USF2 ARF1 EMC4 SLC27A1
SDHB TIPRL PCDHA7 ADRM1 ACTR5 MANSC1 RPUSD4 HSP90AA1 TMEM127 KRTAP4-3 IGFBP1 ARMH3 PAGE2 CXXC1 TGIF1 DARS2 MRPL58 PYURF ISCA1 TGFBR1 SMURF2 UBE2A SMAD6 NDUFS3 CBR1
WDR48 NDUFAF6 PHF6 PIEZO1 YEATS2 MRPL28 POLE3 PDCL MUC20 LIG3 TGFBR2 TSLIG3B TMEM163 COPS9 CCDC184 ZMYM2 PSME3 RICTOR GTPBP8 PPM1G PHF23 CAPS TMX2 VPS16 PC
UQCR11 XYLT2 KIF18B CCND3 PEX11B KLF10 YIPF3 PRKRIP1 NDE1 TSPAN31 EARS2 MRM2 HEXIM1 RNF11 TWNK GPAT2 UBIAD1 UGDH IRF2BPL SLC30A9 FAM229A SPNS1 GFM1 CS RING1
RFXAP STEEP1 SCYL1 CENPF ATRX MARCHF5 WRN IMPDH2 SEC62 AHCYL1 EHBP1L1 MRPS30 UQCC3 VOPP1 MRPL23 CNTNAP3 GPI TRIM8 CELF1 STT3B MRPL9 SLC25A28 RNH1 ATP1B3 IBA57
RNASEH2A DMRTA2 IRS2 METTL1 CRYGD CCDC12 SOS1 ZNF217 GLRX5 USP30 MRPS17 NFKBIE TAF5L NDUFB6 UBE2K SAMD4B WDR4 LAMTOR1 UBE2Q1 DCAF15 ANXA8L1 HNRNPA0 MRPL18
